Structure: campaniform sensillum of dorsal radius Sc4d
Species: Drosophila melanogaster
Database: Alliance of Genome Resources curated wild-type expression
Description: Campaniform sensillum of the most proximal cluster of the dorsal side of the proximal radius of the adult wing. There are four of these circular sensilla with a high profile and without a socket (type 2), they are arranged in a row and increase in diameter distally, from 3.5 to 4.5 micrometers.
Identifier: FBbt:00004344
Synonyms: d.Rad.A; sensillum campaniformium of dorsal radius Sc4d
Parent terms: is a campaniform sensillum of proximal dorsal radius

Genes expressed here (1):
- smid (smallminded): (adult stage, in situ reporter) PMID:8788252
